Gene set: mmu-miR-1192
Species: Mus musculus
Database: Enrichr library miRTarBase 2017
Set type: experimentally supported targets of a microRNA
Resource: http://mirtarbase.mbc.nctu.edu.tw/

Genes (181):
Acer1, Adamts5, Ado, Adora2a, Adra2b, Ajuba, Alg6, Ankrd29, Arfip1, Arhgef18, Arl8a, Bbx, Bend4, Bhmt2, Boc, Bri3bp, C2ORF80, C6ORF222, Calml3, Camsap2, Cdk7, Cdkn1b, Cflar, Chl1, Chml,
Cmtr2, Cnnm3, Cox15, Cpeb3, Cul5, Cxxc4, Dcaf17, Dcp2, Denr, Deptor, Dusp10, E4f1, Ecm2, Edem3, Elavl1, Eno2, Ephb2, Espnl, Extl1, Ezr, Faf1, Fam227a, Fbxo42, Fgfr1, Foxp2,
Fubp3, Fzd6, Gata1, Glrx2, Gmeb1, Gmip, Gna13, Gpr107, Gpr12, Gpr183, Gsk3b, Gskip, Gucy2f, H2bc9, Hapln1, Hdx, Hmgxb4, Hnrnpul2, Hoxd12, Hspa13, Hycc2, Hykk, Igsf3, Il17re, Ino80d,
Kctd10, Kdm5a, KIAA0408, Kif1c, Knop1, Kras, Krt222, Lpp, Lrig2, Lrrc40, Lsm6, Map4, Mau2, Med28, Mef2c, Megf10, Mllt3, Nacc2, Ncam1, Nlgn2, Npr3, Nup107, Ogn, Onecut2, P2ry1,
Pcdhb16, Pex13, Pfkl, Pgm3, Pgpep1, Pla2g15, Plau, Plaur, Plek, Plekhm3, Poglut3, Ppih, Ppm1k, Preb, Prkag2, Prrg4, Ptprg, Pycr1, Ranbp3l, Rbm34, Rc3h2, Rcan3, Rhobtb1, Riok3, Rnf168,
Rnf6, Rplp0, Rrad, Sall1, Samd8, Satb1, Scamp1, Scmh1, Scn3a, Scn7a, Senp5, Sertad3, Set, Sgms2, Sgsm2, Sh3bgrl, Sirt6, Slc10a4, Slc15a1, Slc25a51, Slc35e1, Slc35f1, Slc8a1, Slc8b1, Slco5a1,
Sod2, Srpk2, Supt16, Syn2, Syt15, Tacc1, Tars2, Tasor, Tdrd1, Tfam, Tgfb2, Tlk2, Tmem41b, Ttll7, Ube4a, Ubn2, Ubtd2, Uri1, Usp54, Vamp4, Wipf2, Wnt5a, Xrcc2, Zbtb21, Zfp106,
Zfp92, Zic1, Zmat1, ZNF208, ZNF267, ZNF799
